Gene list: Formiminoglutamic aciduria ORPHA:51208
Species: Homo sapiens
Database: Enrichr library Orphanet Augmented 2021
Set type: genes associated with a disease
Resource: http://www.orphadata.org/

Genes (101):
- RGN (regucalcin)
- SLC17A1 (solute carrier family 17 member 1)
- HPN (hepsin)
- C2orf72 (chromosome 2 open reading frame 72)
- MST1 (macrophage stimulating 1)
- KARS1P2 (lysyl-tRNA synthetase 1 pseudogene 2)
- APOA5 (apolipoprotein A5)
- F2 (coagulation factor II, thrombin)
- SMLR1 (small leucine rich protein 1)
- ITIH3 (inter-alpha-trypsin inhibitor heavy chain 3)
- HPR (haptoglobin-related protein)
- F9 (coagulation factor IX)
- APOC3 (apolipoprotein C3)
- CCND2P1 (cyclin D2 pseudogene 1)
- SLC25A47 (solute carrier family 25 member 47)
- MAT1A (methionine adenosyltransferase 1A)
- BHMT (betaine--homocysteine S-methyltransferase)
- SHC2 (SHC adaptor protein 2)
- HPX (hemopexin)
- FGB (fibrinogen beta chain)
- SLC2A2 (solute carrier family 2 member 2)
- CPB2 (carboxypeptidase B2)
- UGT2B4 (UDP glucuronosyltransferase family 2 member B4)
- THPO (thrombopoietin)
- HGFAC (HGF activator)
- CFHR5 (complement factor H related 5)
- AFM (afamin)
- HAO1 (hydroxyacid oxidase 1)
- APOA1 (apolipoprotein A1)
- SERPINA5 (serpin family A member 5)
- NPC1L1 (NPC1 like intracellular cholesterol transporter 1)
- MST1P2 (macrophage stimulating 1 pseudogene 2)
- F11 (coagulation factor XI)
- PLA2G12B (phospholipase A2 group XIIB)
- GC (GC vitamin D binding protein)
- AFP (alpha fetoprotein)
- UGT2B10 (UDP glucuronosyltransferase family 2 member B10)
- F7 (coagulation factor VII)
- SLC22A7 (solute carrier family 22 member 7)
- F13B (coagulation factor XIII B chain)
- PAH (phenylalanine hydroxylase)
- SERPINA11 (serpin family A member 11)
- CHRNA4 (cholinergic receptor nicotinic alpha 4 subunit)
- ASPDH (aspartate dehydrogenase domain containing)
- UROC1 (urocanate hydratase 1)
- APOH (apolipoprotein H)
- FGA (fibrinogen alpha chain)
- FGG (fibrinogen gamma chain)
- DPYS (dihydropyrimidinase)
- ALB (albumin)
- SHBG (sex hormone binding globulin)
- ACOT12 (acyl-CoA thioesterase 12)
- SLC17A2 (solute carrier family 17 member 2)
- PRODH2 (proline dehydrogenase 2)
- ANGPTL8 (angiopoietin like 8)
- UGT2B27P (UDP glucuronosyltransferase family 2 member B27, pseudogene)
- MLXIPL (MLX interacting protein like)
- APOB (apolipoprotein B)
- C8A (complement C8 alpha chain)
- PALM3 (paralemmin 3)
- HABP2 (hyaluronan binding protein 2)
- CRYAA (crystallin alpha A)
- PROZ (protein Z, vitamin K dependent plasma glycoprotein)
- C8B (complement C8 beta chain)
- GCGR (glucagon receptor)
- SLC28A1 (solute carrier family 28 member 1)
- C3P1 (complement 3 precursor pseudogene)
- ABCG8 (ATP binding cassette subfamily G member 8)
- CHRD (chordin)
- NAT8 (N-acetyltransferase 8 (putative))
- SLC22A10 (solute carrier family 22 member 10 (gene/pseudogene))
- TTR (transthyretin)
- SERPINA7 (serpin family A member 7)
- TM6SF2 (transmembrane 6 superfamily member 2)
- PKLR (pyruvate kinase L/R)
- FTCD (formimidoyltransferase cyclodeaminase)
- MBL2 (mannose binding lectin 2)
- APCS (amyloid P component, serum)
- DAO (D-amino acid oxidase)
- ITIH2 (inter-alpha-trypsin inhibitor heavy chain 2)
- SERPINC1 (serpin family C member 1)
- AMBP (alpha-1-microglobulin/bikunin precursor)
- AHSG (alpha 2-HS glycoprotein)
- INHBC (inhibin subunit beta C)
- SLC38A3 (solute carrier family 38 member 3)
- RBP4 (retinol binding protein 4)
- IGFALS (insulin like growth factor binding protein acid labile subunit)
- AGXT2 (alanine--glyoxylate aminotransferase 2)
- FGL1 (fibrinogen like 1)
- F10 (coagulation factor X)
- KNG1 (kininogen 1)
- NR0B2 (nuclear receptor subfamily 0 group B member 2)
- OGDHL (oxoglutarate dehydrogenase L)
- AGT (angiotensinogen)
- ADAMTS13 (ADAM metallopeptidase with thrombospondin type 1 motif 13)
- CFHR2 (complement factor H related 2)
- VTN (vitronectin)
- CPN1 (carboxypeptidase N subunit 1)
- SERPINA6 (serpin family A member 6)
- SERPINA4 (serpin family A member 4)
- HAO2 (hydroxyacid oxidase 2)
